Gene list: pes1
Species: Homo sapiens
Database: Harmonizome dataset GeneRIF Biological Term Annotations
Description: pescadillo ribosomal biogenesis factor 1. This gene encodes a nuclear protein that contains a breast cancer associated gene 1 (BRCA1) C-terminal interaction domain. The encoded protein interacts with BOP1 and WDR12 to form the PeBoW complex, which plays a critical role in cell proliferation via pre-rRNA processing and 60S ribosomal subunit maturation. Expression of this gene may play an important role in breast cancer proliferation and tumorigenicity. Alternatively spliced transcript variants encoding multiple isoforms have been observed for this gene. Pseudogenes of this gene are located on the long arm of chromosome 4 and the short arm of chromosome 9. [provided by RefSeq, Aug 2011] (NCBI Entrez Gene Database, 23481)
Set type: biological term
Association: gene-biological term associations from literature-supported statements describing functions of genes
Measurement: association by literature curation

Genes (6):
- ESR1 (estrogen receptor 1)
- ESR2 (estrogen receptor 2)
- JUN (Jun proto-oncogene, AP-1 transcription factor subunit)
- NPM1 (nucleophosmin 1)
- PES1 (pescadillo ribosomal biogenesis factor 1)
- WDR12 (WD repeat domain 12)
